Organism: Schizosaccharomyces pombe
Source: Gene Ontology annotations
Aspect: biological process
Evidence codes: EXP inferred from experiment; IBA biological aspect of ancestor; IEA electronic annotation; IMP mutant phenotype

Genes annotated directly (19):
- blt1 (ubiquitin domain-like protein Blt1): involved in, IMP PMID:24790095
- cdc8 (tropomyosin): involved in, IMP PMID:1436080; IBA
- mid1 (anillin-related medial ring protein Mid1): involved in, IBA
- mto2 (gamma tubulin complex linker Mto2): involved in, IMP PMID:15800064
- myo1 (myosin I myo1): involved in, IMP PMID:16864655
- myo2 (myosin II heavy chain myo2): involved in, IMP PMID:16864655
- myp2 (Myo3-like myosin II heavy chain myp2): involved in, IMP PMID:9398685
- opy1 (protein opy1): involved in, IMP PMID:33172987
- rlc1 (myosin II regulatory light chain Rlc1): involved in, IBA
- rng10 (protein Rng10): involved in, IMP PMID:27385337
- rng8 (protein Rng8): involved in, IMP PMID:24798735
- rng9 (protein Rng9): involved in, IMP PMID:24798735
- spn1 (septin Spn1): involved in, IMP PMID:15385632; IEA
- spn2 (septin spn2): involved in, IMP PMID:15385632
- spn3: involved in, IMP PMID:15385632; IEA
- spn4 (septin Spn4): involved in, IMP PMID:15385632
- stg1 (SM22/transgelin-like actin-modulating protein Stg1): involved in, IMP PMID:16256112
- wsp1 (actin assembly factor): involved in, IMP PMID:16864655
- ypt3 (Rab11 family GTPase Ypt3): involved in, IMP PMID:12181359

Shown not to apply (1):
- pik1 (1-phosphatidylinositol 4-kinase Pik1): involved in, EXP PMID:37815455

Further genes annotated to more specific terms (30):
- chr4 (SEL1/TPR repeat protein1, 3-beta-glucan synthase regulatory factor Chf3/Chr4)
- ags1 (cell wall alpha-1,3-glucan synthase Ags1)
- uds1 (septation protein Uds1)
- imp2 (F-BAR domain protein Imp2)
- rga7 (Rho-type GTPase-activating protein Rga7)
- pxl1 (paxillin-like protein Pxl1)
- for3 (formin For3)
- sbg1 (actinomyosin ring linker protein Sbg1)
- cdc12 (cytokinetic formin Cdc12)
- rng2 (IQ motif containing GTPase activating protein)
- acp1 (F-actin-capping protein alpha subunit)
- naa25 (NatB N-acetyltransferase complex regulatory subunit Naa25)
- kin1 (MARK/PAR-1 kinase Kin1)
- fic1 (contractile ring-membrane anchor Fic1)
- bgs4 (cell wall and secondary septum 1,6 branched 1,3-beta-glucan synthase catalytic subunit Bgs4)
- efr3 (protein efr3)
- cdc3 (profilin)
- smi1 (beta-glucan synthase adaptor protein Smi1)
- acp2 (F-actin-capping protein beta subunit acp2)
- adf1 (cofilin)
- bgs1 (primary septum and spore wall linear 1,3-beta-glucan synthase catalytic subunit Bgs1)
- gef2 (RhoGEF Gef2)
- act1 (actin)
- trs120 (TRAPP complex subunit Trs120)
- art1 (arrestin-related substrate adaptor for RhoGEF, Art1)
- cdc4 (myosin II light chain cdc4)
- nod1 (protein Nod1)
- hob3 (BAR adaptor protein Hob3)
- cyk3
- cdc15 (F-BAR domain protein Cdc15)

GO term: mitotic cytokinesis
A cell cycle process that results in the division of the cytoplasm of a cell after mitosis, resulting in the separation of the original cell into two daughter cells.
Identifier: GO:0000281
Synonyms: cytokinesis after mitosis
Parent terms: is a cytoskeleton-dependent cytokinesis; is a mitotic cell cycle process
Child terms with annotated genes: mitotic cytokinetic process (38); protein localization to mitotic actomyosin contractile ring (2)
